Organism: Caenorhabditis elegans
Source: Alliance of Genome Resources disease annotations
Evidence codes: IEA electronic annotation; IMP mutant phenotype

Associated genes (2):
- egl-15 (Myoblast growth factor receptor egl-15;receptor protein-tyrosine kinase): implicated via orthology, IEA based on FGFR2 (Hsa)
- hlh-8 (Twist-related protein): implicated via orthology, IEA based on TWIST1 (Hsa), Twist1 (Mmu) | implicated, IMP (nr2061) PMID:12015302; IMP PMID:20691175; IMP (n2170) PMID:12015302

Disease: Saethre-Chotzen syndrome
An acrocephalosyndactylia that has material basis in a genetic mutation in the TWIST1 gene which results in premature fusion located in skull.
Identifier: DOID:14768
Synonyms: acrocephalosyndactylies, type 3; acrocephalosyndactylies, type III; acrocephalosyndactyly III; acrocephalosyndactyly type III; ACS3; ACS III
Parent terms: is a autosomal dominant disease; is a acrocephalosyndactylia
